Organism: Mus musculus
Source: miEAA, miRTarBase mature

microRNAs (2):
- mmu-miR-125a-5p
- mmu-miR-146a-5p

microRNA set: Ifng
